diphosphomevalonate decarboxylase activity
Gallus gallus, Gene Ontology annotations

Catalysis of the reaction: (R)-5-diphosphomevalonate + ATP = ADP + CO2 + H+ + isopentenyl diphosphate + phosphate.

Identifier: GO:0004163
Parent terms: is a carboxy-lyase activity
Aspect: molecular function
Evidence codes: IEA electronic annotation

Genes annotated directly (1):
- MVD (mevalonate diphosphate decarboxylase): enables, IEA
